dilated vasculature
Mus musculus, Mouse Genome Informatics, Mammalian Phenotype annotations of single-gene genotypes

stretched or widened aperture of the luminal space of one or more of the blood vessels

Identifier: MP:0004938
Synonyms: blood vessel dilation; dilated blood vessel; dilated blood vessels; vasculature dilation
Parent terms: is a abnormal blood vessel morphology
Child terms with annotated genes: dilated pulmonary artery (4); dilated aorta (29); dilated pulmonary trunk (1); dilated pharyngeal arch artery (4); dilated aortic sac (4); dilated basilar artery (1); dilated hepatic portal vein (1); dilated capillary (14)

Genes whose perturbation gives this phenotype (21):
- Acvrl1 (activin A receptor, type II-like 1): Acvrl1<tm1Enl>/Acvrl1<tm1Enl> PMID:10716993
- Amot (angiomotin): Amot<tm1Bhr>/Amot<tm1Bhr> PMID:17699752; Amot<tm1Bhr>/Y PMID:17699752
- Antxr2 (anthrax toxin receptor 2): Antxr2<tm1.1Jkit>/Antxr2<tm1.1Jkit> PMID:22529944
- Cdsn (corneodesmosin): Cdsn<tm1Mmat>/Cdsn<tm1Mmat> PMID:18436651
- Commd9 (COMM domain containing 9): Commd9<Gt(AQ0362)Wtsi>/Commd9<Gt(AQ0362)Wtsi> PMID:26553930
- Cyp2e1 (cytochrome P450, family 2, subfamily e, polypeptide 1): Cyp2e1<tm1Gonz>/Cyp2e1<tm1Gonz> PMID:17093202
- G6pdx (glucose-6-phosphate dehydrogenase X-linked): G6pdx<tm1Luz>/Y PMID:12169625
- Krit1 (KRIT1, ankyrin repeat containing): Krit1<tm1Dmar>/Krit1<tm1Dmar> PMID:14993192
- Mlst8 (MTOR associated protein, LST8 homolog (S. cerevisiae)): Mlst8<tm1Lex>/Mlst8<tm1Lex> PMID:17141160
- Ncoa6 (nuclear receptor coactivator 6): Ncoa6<tm1.1Jkr>/Ncoa6<tm1.1Jkr> PMID:12446700
- Parva (parvin, alpha): Parva<tm1Ref>/Parva<tm1Ref> PMID:19798050
- Pdlim7 (PDZ and LIM domain 7): Pdlim7<Gt(OST445990)Lex>/Pdlim7<+> PMID:24278323; Pdlim7<Gt(OST445990)Lex>/Pdlim7<Gt(OST445990)Lex> PMID:24278323
- Pnpla6 (patatin-like phospholipase domain containing 6): Pnpla6<tm1Mos>/Pnpla6<tm1Mos> PMID:14749382
- Prrc2b (proline-rich coiled-coil 2B): Prrc2b<tm1a(EUCOMM)Wtsi>/Prrc2b<tm1a(EUCOMM)Wtsi>
- Reck (reversion-inducing-cysteine-rich protein with kazal motifs): Reck<tm1Ito>/Reck<tm1Ito> PMID:20691046
- Runx1 (runt related transcription factor 1): Runx1<tm1.1(RUNX1*)Homy>/Runx1<tm1.1(RUNX1*)Homy> PMID:20647008
- Syk (spleen tyrosine kinase): Syk<tm1Paw>/Syk<tm1Paw> PMID:20230750
- Tcf7l1 (transcription factor 7 like 1 (T cell specific, HMG box)): Tcf7l1<tm1.1Bjme>/Tcf7l1<tm1.1Bjme> PMID:22573616
- Tie1 (tyrosine kinase with immunoglobulin-like and EGF-like domains 1): Tie1<tm1.1Scba>/Tie1<tm1.1Scba> PMID:20223757
- Tsc2 (TSC complex subunit 2): Tsc2<tm2.2Djk>/Tsc2<tm2.2Djk> PMID:19357198
- Vcl (vinculin): Vcl<tm1.1Whz>/Vcl<tm1.1Whz> PMID:20644727

Further genes annotated to more specific terms (53):
Abcc9, Adtrp, Apoe, Asb7, Atp7a, C1galt1, Ccm2, Col4a1, Col4a5, Crim1, Dnajb11, Efemp2, Fbln1, Fbn1, Fnip1, Foxc2, Gla, Gm5148, Gng5, Hand2, Hbegf, Itga3, Kcnh2, Klf15, Klrb1,
Lama4, Lox, Lsm1, Mrtfb, Mus81, Nkx2-5, Nphs2, Ntf3, Pacc1, pal, Pax3, Pdgfb, Pkd1, Ptger4, Ptk7, Setd5, Spart, Tgfb2, Tgfbr1, Tgfbr2, Thsd4, Timp1, Timp3, Tmbim1, Tnf,
urehr1, Vegfa, Wdr27
